Lymphocytic choriomeningitis mammarenavirus L protein
Homo sapiens, Enrichr library Virus-Host PPI P-HIPSTer 2020

Set type: human proteins that interact, or are predicted to interact, with a virus or viral protein
Resource: http://phipster.org/

Genes (45):
AP2A1, APP, ATM, BAG3, BRCA1, CALM1, CDK2, CSNK2A1, CTNNB1, EP300, ESR1, EZR, FN1, GRB2, HSP90AA1, HSP90AB1, HSPA4, HSPA5, HSPA8, MDM2, MSN, PEX5, PXN, RB1, RBL2,
RPL35, SFN, SRC, STAT1, STAT3, SUMO2, TERF1, TERF2, TNNI1, TNNI2, UBC, UBD, VARS1, VCAM1, YWHAB, YWHAE, YWHAG, YWHAH, YWHAQ, YWHAZ
